Organism: Homo sapiens
Source: Harmonizome dataset GO Biological Process Annotations
Set type: biological process
Association: gene-biological process associations from curated gene annotations
Measurement: association by literature curation

Genes (7):
NOD2 CCL21 CD74 CCR7 CCL19 NOD1 SLC11A1

Set: positive regulation of dendritic cell antigen processing and presentation
Any process that activates or increases the frequency, rate, or extent of dendritic cell antigen processing and presentation. (Gene Ontology, GO_0002606)
Link: http://amigo.geneontology.org/amigo/term/GO:0002606
